response to granulocyte macrophage colony-stimulating factor (GO:0097012)
Mus musculus, miEAA, GO Annotations indirect mature

microRNAs (1):
- mmu-miR-375-3p
